# mucopolysaccharidosis IX

Organism: Caenorhabditis elegans
Source: Alliance of Genome Resources disease annotations
Evidence codes: IEA electronic annotation

A mucopolysaccharidosis characterized by a deficiency in hyaluronidase.

Associated genes (1):
- chhy-1 (Chondroitin hydrolase): implicated via orthology, IEA based on HYAL1 (Hsa), Hyal1 (Mmu)

Identifier: DOID:0050809
Synonyms: DEFICIENCY OF HYALURONOGLUCOSAMINIDASE; hyaluronidase deficiency; MPS9; MPS IX; mucopolysaccharidosis type IX
Parent terms: is a mucopolysaccharidosis
